Organism: Homo sapiens
Source: Alliance of Genome Resources disease annotations
Evidence codes: IAGP association of genotype and phenotype; IEA electronic annotation

Associated genes (1):
- CHMP1A (charged multivesicular body protein 1A): implicated, IAGP | implicated via orthology, IEA based on chmp1a (Dre)

Disease: pontocerebellar hypoplasia type 8
A pontocerebellar hypoplasia that is characterized by delayed psychomotor development, chorea, hypotonia, spasticity and visual defects, has material basis in autosomal recessive inheritance of mutation in the CHMP1A gene.
Identifier: DOID:0060277
Synonyms: CHMP1A-RELATED CONDITION; PCH8
Parent terms: is a pontocerebellar hypoplasia
